Set: GOMF_ODORANT_BINDING
Species: Homo sapiens
Database: MSigDB 2026.2.Hs, GO molecular function
Description: odorant binding
Exact source: GO:0005549

Members (35):
OR10J4 GPR148 OR10K1 OR4E1 VN1R1 VN1R3 OR5AN1 OR10J1 OR2A25 VN1R5 OR5AR1 OR12D2 OR1K1 OBP2B OR10T2 OR13G1 OR4E2 OR10Z1 OR10K2 OBP2A VN1R2 OR6K6 OR12D1 OR1R1 VN1R4
VN1R17P OR10J3 OR12D3 OR6K3 OR2C1 OR6K2 OR2A4 OR6N2 OR2A7 OR10R2
